Organism: Mus musculus
Source: Enrichr library MGI Mammalian Phenotype Level 4 2024
Set type: genes associated with a phenotype
Resource: http://www.informatics.jax.org/

Genes (9):
Adam17, Asxl1, Cdk5rap2, Foxc2, Gsdma, Pax6, Pdgfrb, Rad23b, Spns2

Gene set: Eye Opacity MP:0009859
